Disease: colorectal cancer
Species: Homo sapiens
Database: GenCC gene-disease validity submissions
Identifier: MONDO:0005575

Genes (10):
- ATG12 (autophagy related 12): limited (autosomal dominant, Ambry Genetics)
- BLM (BLM RecQ like helicase): limited (autosomal dominant, ClinGen) PMID:11101838 PMID:12242432
- BUB1 (BUB1 mitotic checkpoint serine/threonine kinase): limited (autosomal dominant, Ambry Genetics); limited (autosomal dominant, ClinGen) PMID:9521327 PMID:11283619
- FANCC (FA complementation group C): limited (autosomal dominant, Ambry Genetics)
- FLCN (folliculin): limited (autosomal dominant, Ambry Genetics)
- MCM8 (minichromosome maintenance 8 homologous recombination repair factor): limited (autosomal dominant, Ambry Genetics)
- NPAT (nuclear protein, coactivator of histone transcription): limited (autosomal dominant, Ambry Genetics)
- PLA2G2A (phospholipase A2 group IIA): limited (autosomal dominant, Ambry Genetics)
- SETD6 (SET domain containing 6, protein lysine methyltransferase): limited (unknown, Laboratory for Molecular Medicine)
- TP53 (tumor protein p53): moderate (autosomal dominant, Ambry Genetics)

Shown not to apply (6):
- DCC (DCC netrin 1 receptor): no known disease relationship (unknown, Labcorp Genetics (formerly Invitae))
- DLC1 (DLC1 Rho GTPase activating protein): no known disease relationship (unknown, Ambry Genetics)
- MUTYH (mutY DNA glycosylase): disputed evidence (autosomal dominant, ClinGen) PMID:11801590 PMID:12917422
- PLA2G2A : no known disease relationship (autosomal dominant, Labcorp Genetics (formerly Invitae)) PMID:9272153
- PTPRJ (protein tyrosine phosphatase receptor type J): no known disease relationship (unknown, Labcorp Genetics (formerly Invitae))
- SRC (SRC proto-oncogene, non-receptor tyrosine kinase): no known disease relationship (unknown, Labcorp Genetics (formerly Invitae))
